Organism: Homo sapiens
Source: Harmonizome dataset GO Biological Process Annotations 2023
Set type: biological process
Association: gene-biological process associations from curated gene annotations
Measurement: association by literature curation

Genes (47):
SCN5A, KCNE1, YWHAE, HCN3, SCN1B, DSP, SCN2B, ISL1, SLC9A1, SLC4A3, ABCC9, KCND3, KCNE2, CACNB2, AKAP9, KCNJ2, HCN1, HCN4, KCNH2, TRPM4, KCNE4, JUP, KCNJ3, BIN1, SCN4B,
LOC102723475, CACNA1D, DSG2, ANK2, CACNA1G, SPTBN4, KCNH6, KCNJ5, KCNE3, KCNE5, DSC2, CAMK2D, KCNQ1, SCN3B, CACNA2D1, MEF2A, CACNA1C, CAV1, CTNNA3, PKP2, HCN2, KCNA5

Gene set: cardiac conduction
Transfer of an organized electrical impulse across the heart to coordinate the contraction of cardiac muscles. The process begins with generation of an action potential (in the sinoatrial node (SA) in humans) and ends with a change in the rate, frequency, or extent of the contraction of the heart muscles. (Gene Ontology, GO_0061337)
Link: http://amigo.geneontology.org/amigo/term/GO_0061337
